Cell type: Natural killer cell, Muscle
Species: Mus musculus
Database: CellMarker 2.0
Cell Ontology: CL:0000623
Papers: Computational reconstruction of the signalling networks surrounding implanted biomaterials from single-cell transcriptomics. Nature biomedical engineering 2021 (PMID 34341534)
Tissue: Muscle
Condition: normal

Marker genes (3):
- Cd3d (CD3 antigen, delta polypeptide): experiment (PMID 34341534)
- Nkg7 (natural killer cell group 7 sequence): experiment (PMID 34341534)
- Ptprc (protein tyrosine phosphatase receptor type C): reported as Cd45; experiment (PMID 34341534)
